GO term: L-glutamine transport
Species: Bos taurus
Database: Gene Ontology annotations
Description: The directed movement of glutamine, 2-amino-4-carbamoylbutanoic acid, into, out of or within a cell, or between cells, by means of some agent such as a transporter or pore.
Identifier: GO:0006868
Parent terms: is a neutral amino acid transport; is a L-amino acid transport
Child terms with annotated genes: L-glutamine import across plasma membrane (3)
Aspect: biological process
Evidence codes: IBA biological aspect of ancestor; IEA electronic annotation; ISS sequence or structural similarity

Genes annotated directly (8):
- SLC38A2 (solute carrier family 38 member 2): involved in, IBA; IEA
- SLC38A6 (solute carrier family 38 member 6): involved in, IEA
- SLC38A1 (solute carrier family 38 member 1): involved in, IBA
- SLC38A7 (solute carrier family 38 member 7): involved in, ISS; IEA
- SLC38A3 (solute carrier family 38 member 3): involved in, IBA
- SLC1A5 (solute carrier family 1 member 5): involved in, ISS; IEA
- SLC38A9 (solute carrier family 38 member 9): involved in, IEA
- SLC38A5 (solute carrier family 38 member 5): involved in, IBA
